Disease: NEURODEVELOPMENTAL, JAW, EYE, AND DIGITAL SYNDROME
Species: Rattus norvegicus
Database: Rat Genome Database disease ontology annotations
Description: A disease characterized by phenotypic diversity, with patients exhibiting a range of overlapping phenotypes, including abnormalities of fingers and toes. Brain imaging shows hypoplasia of the corpus callosum, prominence of lateral ventricles, and/or white matter abnormalities.
Identifier: DOID:9003225
Synonyms: FBXW11-RELATED CONDITION; FBXW11-RELATED NEURODEVELOPMENTAL, BRAIN, EYE, AND DIGIT ANOMALIES; NEDJED
Parent terms: is a eye disease; is a Jaw Diseases; is a Neurodevelopmental Disorders; is a Congenital Limb Deformities
Evidence codes: ISO sequence orthology

Genes annotated directly (1):
- Fbxw11 (F-box and WD repeat domain containing 11): ISO from OMIM; ISO from ClinVar PMID:25741868
